Murine hepatitis virus: curated Gene Ontology annotations
Source: UniProt-GOA
Evidence codes: IPI physical interaction

protein binding (molecular function, GO:0005515)
- ORF3 (Spike glycoprotein): enables, IPI with UniProtKB:P31809-PRO_0000014563 PMID:21670291
